# Nr2c2 (nuclear receptor subfamily 2, group C, member 2)

Organism: Mus musculus
Source: DoRothEA
Confidence scale: A (highest, curated) to E (lowest, predicted from motifs or co-expression)

Confidence C, positive mode of regulation (87):
Acbd3, Adgrf3, Agps, Anapc15, Anapc15-ps, Ankib1, Anxa11, Asb8, Asxl1, Atp11a, Baz1b, Brd9, Ccdc146, Ccdc51, Ccdc71, Cfap61, Chmp4b, Cluh, Cnot9, Cwc15, Ddx42, Dicer1, Dus1l, Ebag9, Ehmt1,
Eif3m, Fam193b, Gcc2, Gcn1, Golgb1, Gpatch8, Impact, Kdm4d, Kdm5a, Kmt5a, Krit1, Lsm7, Map3k11, Mapkap1, Mrpl20, Mrpl33, Mrps28, Naa50, Ndufaf6, Ndufb7, Ndufs6, Nfe2l2, Nfxl1, Nol7, Nr2c1,
Nup107, Nup37, Pak4, Parpbp, Pcbp1, Phf12, Prpf40a, Ptar1, Rab11fip2, Rprd1b, Rps21, Rps3a1, Rps6kc1, Sap18, Sap18b, Scnm1, Selenoi, Skida1, Smarcd2, Snrnp200, Snrpf, Sppl2b, Srcap, Taf2, Tbc1d22a,
Tma7, Tmco1, Tmem248, Tnrc6a, Tomm40, Trip13, Tti1, Txnl1, Usp37, Vps13d, Wtap, Zfp513
